Set: Inh L3-5 SST CDH3 - Brain
Species: Homo sapiens
Database: Enrichr library HuBMAP ASCTplusB augmented 2022
Set type: marker genes of a cell type
Resource: https://hubmapconsortium.github.io/ccf-asct-reporter/

Genes (103):
- ERBB4 (erb-b2 receptor tyrosine kinase 4)
- TRIL (TLR4 interactor with leucine rich repeats)
- PTPRD (protein tyrosine phosphatase receptor type D)
- TC2N (tandem C2 domains, nuclear)
- DAB1 (DAB adaptor protein 1)
- TMEM178B (transmembrane protein 178B)
- SRSF12 (serine and arginine rich splicing factor 12)
- PCDHB12 (protocadherin beta 12)
- CSRNP3 (cysteine and serine rich nuclear protein 3)
- PCDHA7 (protocadherin alpha 7)
- KLHDC9 (kelch domain containing 9)
- STOX2 (storkhead box 2)
- TRPM3 (transient receptor potential cation channel subfamily M member 3)
- SMOC2 (SPARC related modular calcium binding 2)
- FAM162B (family with sequence similarity 162 member B)
- LRRN1 (leucine rich repeat neuronal 1)
- SEMA6A (semaphorin 6A)
- PROM1 (prominin 1)
- PKMP3 (pyruvate kinase M1/2 pseudogene 3)
- PURG (purine rich element binding protein G)
- NBEA (neurobeachin)
- PCDHB15 (protocadherin beta 15)
- THBS4 (thrombospondin 4)
- RUNX1T1 (RUNX1 partner transcriptional co-repressor 1)
- TSPAN11 (tetraspanin 11)
- LSAMP (limbic system associated membrane protein)
- CDO1 (cysteine dioxygenase type 1)
- ANKRD6 (ankyrin repeat domain 6)
- CIMAP3 (ciliary microtubule associated protein 3)
- HFM1 (helicase for meiosis 1)
- ZNF663P (zinc finger protein 663, pseudogene)
- ADAM22 (ADAM metallopeptidase domain 22)
- IGSF11 (immunoglobulin superfamily member 11)
- ADGRB3 (adhesion G protein-coupled receptor B3)
- ZNF711 (ZFX family zinc finger ZNF711)
- UNC79 (unc-79 subunit of NALCN channel complex)
- TDRP (testis development related protein)
- ADCY1 (adenylate cyclase 1)
- SRGAP3 (SLIT-ROBO Rho GTPase activating protein 3)
- PCDHB18P (protocadherin beta 18 pseudogene)
- PABPC5 (poly(A) binding protein cytoplasmic 5)
- MPPED2 (metallophosphoesterase domain containing 2)
- PPM1L (protein phosphatase, Mg2+/Mn2+ dependent 1L)
- TRO (trophinin)
- PCDHA3 (protocadherin alpha 3)
- WWC1 (WW and C2 domain containing 1)
- FZD3 (frizzled class receptor 3)
- KCND2 (potassium voltage-gated channel subfamily D member 2)
- ZNF418 (zinc finger protein 418)
- SNCAIP (synuclein alpha interacting protein)
- NLGN3 (neuroligin 3)
- NPNT (nephronectin)
- PCDHB10 (protocadherin beta 10)
- THSD7A (thrombospondin type 1 domain containing 7A)
- FAM131B (family with sequence similarity 131 member B)
- QRFPR (pyroglutamylated RFamide peptide receptor)
- GALNT13 (polypeptide N-acetylgalactosaminyltransferase 13)
- ADCYAP1R1 (ADCYAP receptor type I)
- NPY5R (neuropeptide Y receptor Y5)
- CDH10 (cadherin 10)
- NUDT10 (nudix hydrolase 10)
- PCDHB5 (protocadherin beta 5)
- FLRT3 (fibronectin leucine rich transmembrane protein 3)
- PLCH1 (phospholipase C eta 1)
- HTR1A (5-hydroxytryptamine receptor 1A)
- ZNF704 (zinc finger protein 704)
- TMEM150C (transmembrane protein 150C)
- PCDHB3 (protocadherin beta 3)
- PCDHA11 (protocadherin alpha 11)
- LRCH2 (leucine rich repeats and calponin homology domain containing 2)
- PRKG2 (protein kinase cGMP-dependent 2)
- PTCH1 (patched 1)
- GRIA4 (glutamate ionotropic receptor AMPA type subunit 4)
- FAM184A (family with sequence similarity 184 member A)
- PCDHA6 (protocadherin alpha 6)
- RP5-981L23.2
- PCDHA8 (protocadherin alpha 8)
- TECTA (tectorin alpha)
- GRM8 (glutamate metabotropic receptor 8)
- ADGRL3 (adhesion G protein-coupled receptor L3)
- PCDHB14 (protocadherin beta 14)
- PPM1E (protein phosphatase, Mg2+/Mn2+ dependent 1E)
- RP11-611L7.2
- DCLK3 (doublecortin like kinase 3)
- VSTM5 (V-set and transmembrane domain containing 5)
- FREM3 (FRAS1 related extracellular matrix 3)
- FNDC5 (fibronectin type III domain containing 5)
- PTPRZ1 (protein tyrosine phosphatase receptor type Z1)
- FREM1 (FRAS1 related extracellular matrix 1)
- CPE (carboxypeptidase E)
- NLGN4X (neuroligin 4 X-linked)
- PBX1 (PBX homeobox 1)
- EPHB1 (EPH receptor B1)
- CFAP61 (cilia and flagella associated protein 61)
- RNF180 (ring finger protein 180)
- ZNF334 (zinc finger protein 334)
- EPHA7 (EPH receptor A7)
- CNTN5 (contactin 5)
- DNAH10 (dynein axonemal heavy chain 10)
- CLIC5 (CLIC family member 5)
- TRMT9B (tRNA methyltransferase 9B (putative))
- PLAAT5 (phospholipase A and acyltransferase 5)
- PCDHB4 (protocadherin beta 4)
